# primitive pectoral fin adductor

Organism: Danio rerio
Source: ZFIN single-gene phenotypes, by affected structure or process
Aspect: zebrafish anatomy

Adductor that originates at the cleithrum the muscle fibers run in sheets along the endoskeletal disk extending dorsally and caudally from its base. Distally, the muscles insert onto the fin membrane.

Genes whose perturbation gives this phenotype (2):
- aldh1a2 (aldehyde dehydrogenase 1 family, member A2): (absent) aldh1a2<i26/i26>; cz3327Tg; oz5Tg ZDB-PUB-190427-4
- met (MET proto-oncogene, receptor tyrosine kinase): (decreased amount) met<umu7/umu7>; i135Tg ZDB-PUB-190711-9; (contractile muscle fiber decreased amount) met<umu7/umu7>; i135Tg ZDB-PUB-190711-9; (decreased size) met<pc36/pc36> ZDB-PUB-190427-4

Identifier: ZFA:0005650
Parent terms: is a anatomical entity; is a adductor muscle; part of pectoral fin musculature
